Disease: hypotrichosis 4
Species: Mus musculus
Database: Alliance of Genome Resources disease annotations
Description: A hypotrichosis that has material basis in a autosomal dominant mutation of HR on chromosome 8p21.3.
Identifier: DOID:0110701
Synonyms: HYPT4; Marie Unna congenital hypotrichosis; Marie Unna hereditary hypotrichosis; Marie Unna hereditary hypotrichosis 1; Marie Unna type hypotrichosis; Marie Unna type hypotrichosis 1
Parent terms: is a autosomal dominant disease; is a hypotrichosis
Evidence codes: TAS traceable author statement

Associated genes (1):
- Hr (Hr, lysine demethylase and nuclear receptor corepressor): implicated, TAS (Hr<Hp>) PMID:19513791
